Organism: Danio rerio
Source: FishEnrichr library GO Biological Process 2018
Set type: genes annotated to a Gene Ontology biological process

Genes (49):
ca15a, ca2, nherf1a, rhcgl1, scn12aa, scn1ba, scn1bb, scn1laa, scn1lab, scn4aa, scn4ab, scn8aa, scn8ab, si:ch211-117c9, si:ch211-132b12, si:ch211-225b11, si:ch211-283g2, slc12a1, slc12a10, slc12a2, slc12a3, slc13a1, slc5a1, slc5a2, slc6a11a,
slc6a11b, slc6a13, slc6a14, slc6a15, slc6a16a, slc6a16b, slc6a17, slc6a18, slc6a19a.1, slc6a19b, slc6a1a, slc6a1b, slc6a1l, slc6a2, slc6a22, slc6a4a, slc6a4b, slc6a5, slc6a6a, slc6a6b, slc6a7, slc6a8, slc6a9, zgc:158427

Set: sodium ion transport (GO:0006814)
